POF1B
Homo sapiens, miEAA, miRTarBase mature

microRNAs (12):
hsa-miR-1298-5p, hsa-miR-3129-3p, hsa-miR-376a-5p, hsa-miR-4760-3p, hsa-miR-4760-5p, hsa-miR-5583-5p, hsa-miR-578, hsa-miR-635, hsa-miR-664a-3p, hsa-miR-6774-5p, hsa-miR-8061, hsa-miR-885-5p
